Organism: Gallus gallus
Source: Gene Ontology annotations
Aspect: molecular function
Evidence codes: IEA electronic annotation

Genes annotated directly: enables, IEA (4):
AQP1, AQP2, SLC4A11, SLC5A1

Further genes annotated to more specific terms (10):
- AQP3 (aquaporin 3)
- AQP10 (aquaporin 10)
- AQP8 (aquaporin 8)
- AQP12A (aquaporin 12A)
- AQP11 (aquaporin 11)
- AQP5 (aquaporin 5)
- AQP7 (aquaporin 7)
- MIP (major intrinsic protein of lens fiber)
- AQP4 (aquaporin 4)
- LOC100857335 (aquaporin-4-like)

GO term: water transmembrane transporter activity
Enables the transfer of water (H2O) from one side of a membrane to the other.
Identifier: GO:0005372
Parent terms: is a transmembrane transporter activity
Child terms with annotated genes: water channel activity (12)
